non-syndromic X-linked intellectual disability 104
Xenopus laevis, Alliance of Genome Resources disease annotations

A non-syndromic X-linked intellectual disability characterized by global developmental delay, mild to severe intellectual disability with variable seizures, poor or absent speech, and behavioral problems in males that has material basis in hemizygous mutation in the FRMPD4 gene on chromosome Xp22.2.

Identifier: DOID:0112018
Synonyms: INTELLECTUAL DISABILITY, X-LINKED 104; MRX104; XLID104; X-linked intellectual developmental disorder 104; X-linked mental retardation 104
Parent terms: is a non-syndromic X-linked intellectual disability; is a X-linked recessive disease
Evidence codes: IEA electronic annotation

Associated genes (2):
- frmpd4.S (FERM and PDZ domain containing 4 S homeolog): implicated via orthology, IEA based on FRMPD4 (Hsa)
- frmpd4.L (FERM and PDZ domain containing 4 L homeolog): implicated via orthology, IEA based on FRMPD4 (Hsa)
